METTL2A (Homo sapiens): relations recorded in MSigDB transcription factor motif sets

METTL2A has its expression controlled by ETS2; MAFG; MAZ; NFE2L1; NFE2L2; TCF3.